Disease: hereditary spastic paraplegia 81
Species: Saccharomyces cerevisiae S288C
Database: Alliance of Genome Resources disease annotations
Description: A hereditary spastic paraplegia characterized by onset in infancy, delayed motor development, progressive spasticity, and other neurologic impairments that has material basis in homozygous or compound heterozygous mutation in the SELENOI gene on chromosome 2p23.3.
Identifier: DOID:0112349
Synonyms: autosomal recessive complex spastic paraplegia due to Kennedy pathway dysfunction; autosomal recessive complex SPG due to Kennedy pathway dysfunction; SELENOI-RELATED CONDITION; spastic paraplegia 81 autosomal recessive; SPG81
Parent terms: is a autosomal recessive disease; is a hereditary spastic paraplegia
Evidence codes: IEA electronic annotation

Associated genes (2):
- EPT1 (bifunctional diacylglycerol cholinephosphotransferase/ethanolaminephosphotransferase): implicated via orthology, IEA based on SELENOI (Hsa)
- CPT1 (diacylglycerol cholinephosphotransferase): implicated via orthology, IEA based on SELENOI (Hsa)
